Organism: Mus musculus
Source: Enrichr library miRTarBase 2017
Set type: experimentally supported targets of a microRNA
Resource: http://mirtarbase.mbc.nctu.edu.tw/

Genes (11):
- Aida (axin interactor, dorsalization associated)
- Anapc16 (anaphase promoting complex subunit 16)
- Cass4 (Cas scaffolding protein family member 4)
- Fsd1l (fibronectin type III and SPRY domain containing 1-like)
- Helq (helicase, POLQ-like)
- Il17rd (interleukin 17 receptor D)
- Lhx6 (LIM homeobox protein 6)
- Pdpk1 (3-phosphoinositide dependent protein kinase 1)
- Psmd9 (proteasome (prosome, macropain) 26S subunit, non-ATPase, 9)
- Ttc9c (tetratricopeptide repeat domain 9C)
- Zfand2a (zinc finger, AN1-type domain 2A)

Gene set: mmu-miR-681
